Gene group: Solute carrier family 73 (SLC73)
Species: Homo sapiens
Database: HGNC gene groups
Identifier: HGNC group 3357
Parent terms: subgroup of Solute carrier families (SLC)

Members (2):
- MFSD6L (major facilitator superfamily domain containing 6 like)
- MFSD6 (major facilitator superfamily domain containing 6)
